Gene list: pyrimidine nucleoside triphosphate metabolic process
Species: Homo sapiens
Database: Harmonizome dataset GO Biological Process Annotations
Description: The chemical reactions and pathways involving pyrimidine nucleoside triphosphate, a compound consisting of a pyrimidine base linked to a ribose or deoxyribose sugar esterified with triphosphate on the sugar. (Gene Ontology, GO_0009147)
Link: http://amigo.geneontology.org/amigo/term/GO:0009147
Set type: biological process
Association: gene-biological process associations from curated gene annotations
Measurement: association by literature curation

Genes (21):
CMPK2, AK3, NME5, DUT, CTPS1, NME9, NME3, UCK2, UCKL1, CAD, NME4, NME8, RP2, UCK1, DTYMK, NME7, NME6, TBPL1, TYMS, NME1, CTPS2
